Organism: Homo sapiens
Source: Harmonizome dataset Pathway Commons Protein-Protein Interactions
Set type: interacting protein
Association: protein-protein associations from low-throughput or high-throughput protein-protein interaction data
Measurement: association by data aggregation

Genes (2):
- GPHN (gephyrin)
- SRC (SRC proto-oncogene, non-receptor tyrosine kinase)

Gene list: GLRB
glycine receptor, beta. This gene encodes the beta subunit of the glycine receptor, which is a pentamer composed of alpha and beta subunits. The receptor functions as a neurotransmitter-gated ion channel, which produces hyperpolarization via increased chloride conductance due to the binding of glycine to the receptor. Mutations in this gene cause startle disease, also known as hereditary hyperekplexia or congenital stiff-person syndrome, a disease characterized by muscular rigidity. Alternative splicing results in multiple transcript variants. [provided by RefSeq, Oct 2009] (NCBI Entrez Gene Database, 2743)
Link: http://www.ncbi.nlm.nih.gov/gene/2743
